Organism: Saccharomyces cerevisiae S288C
Source: Gene Ontology annotations
Aspect: cellular component
Evidence codes: IDA direct assay; IEA electronic annotation

Genes annotated directly (4):
- SNC1 (SNAP receptor SNC1): located in, IDA PMID:10637288; IEA
- ATG23 (Atg23p): is active in, IDA PMID:42477132
- SEC4 (Rab family GTPase SEC4): located in, IEA
- SNC2 (SNAP receptor SNC2): located in, IDA PMID:15821745; IEA

Further genes annotated to more specific terms (32):
- APL1 (Apl1p)
- APL2 (Apl2p)
- APL4 (AP-1 complex subunit gamma)
- APM1 (Apm1p)
- APM2 (Apm2p)
- APS1 (Aps1p)
- ATG9 (autophagy protein ATG9)
- BOS1 (Bos1p)
- CCC2 (Cu(2+)-transporting P-type ATPase CCC2)
- CHC1 (clathrin heavy chain)
- CLC1 (clathrin light chain CLC1)
- ERV41 (Erv41p)
- EXP1 (Exp1p)
- MST27 (DUP240 family protein MST27)
- MST28 (DUP240 family protein MST28)
- NEL1 (GTPase-activating protein NEL1)
- SAR1 (Arf family GTPase SAR1)
- SEC13 (GTPase-activating protein SEC13)
- SEC16 (COPII coat assembly protein SEC16)
- SEC20 (Sec20p)
- SEC22 (SNAP receptor SEC22)
- SEC23 (GTPase-activating protein SEC23)
- SEC24 (COPII subunit SEC24)
- SEC31 (Sec31p)
- SEC7 (Arf family guanine nucleotide exchange factor SEC7)
- SFB2 (COPII subunit SFB2)
- SFB3 (Sfb3p)
- UFE1 (Ufe1p)
- USE1 (SNAP receptor USE1)
- USO1 (Uso1p)
- VMA21 (Vma21p)
- VTI1 (v-SNARE protein VTI1)

GO term: transport vesicle membrane
The lipid bilayer surrounding a transport vesicle.
Identifier: GO:0030658
Synonyms: constitutive secretory pathway transport vesicle membrane
Parent terms: is a cytoplasmic vesicle membrane; is a bounding membrane of organelle; part of transport vesicle
Child terms with annotated genes: ER to Golgi transport vesicle membrane (19); Golgi to ER transport vesicle membrane (4); trans-Golgi network transport vesicle membrane (9); cytoplasmic side of transport vesicle membrane (1)
